GO term: RQC-trigger complex
Species: Drosophila melanogaster
Database: Gene Ontology annotations
Description: A ribosome disassembly complex which dissociates stalled ribsome subunits as part of the ribosome quality control pathway. RQT complex is composed of a RNA helicase-family protein yeast Rqt2 (human ASCC3), a ubiquitin-binding protein yeast Rqt3, (human ASCC2), and Rqt4 (human TRIP4). The human complex has an additional component protein ASCC1 and can act as a transcriptional coactivator by interacting with transcription factors such as NF-kappa B.
Identifier: GO:0180022
Synonyms: activating signal cointegrator 1 complex; ASC-1 complex; RQT complex
Parent terms: is a protein-containing complex
Aspect: cellular component
Evidence codes: IBA biological aspect of ancestor; IEA electronic annotation

Genes annotated directly (1):
- CG11710 (uncharacterized protein): part of, IEA; IBA
